Organism: Homo sapiens
Source: Enrichr library OMIM Disease
Set type: genes associated with a disease
Resource: http://www.omim.org/downloads

Genes (11):
CDH3 EDA EDAR EDARADD GJB6 IKBKG KRT85 NECTIN1 NFKBIA PKP1 TP63

Set: ectodermal dysplasia
